Disease: celiac disease
Species: Mus musculus
Database: Alliance of Genome Resources disease annotations
Description: An autoimmune disease of gastrointestinal tract that is caused by a reaction located in small intestine to gliadin, a prolamin (gluten protein) found in wheat, and similar proteins found in the crops of the tribe Triticeae. The disease is associated with HLA-DQ gene. It has symptom abdominal pain, has symptom constipation, has symptom diarrhea, has symptom nausea and vomiting, and has symptom loss of appetite.
Identifier: DOID:10608
Synonyms: celiac sprue; coeliac disease; Gluten Enteropathies; Gluten Enteropathy; Gluten-Sensitive Enteropathies; gluten-sensitive enteropathy
Parent terms: is a autoimmune disease of gastrointestinal tract; is a Malabsorption Syndromes
Evidence codes: IEA electronic annotation

Associated genes (15):
- Cd14 (CD14 antigen): implicated via orthology, IEA based on CD14 (Hsa)
- Ctla4 (cytotoxic T-lymphocyte-associated protein 4): implicated via orthology, IEA based on CTLA4 (Hsa)
- F2 (coagulation factor II): implicated via orthology, IEA based on F2 (Hsa)
- H2-Aa (histocompatibility 2, class II antigen A, alpha): implicated via orthology, IEA based on HLA-DQA1 (Hsa)
- H2-Ab1 (histocompatibility 2, class II antigen A, beta 1): implicated via orthology, IEA based on HLA-DQB1 (Hsa)
- H2-Eb1 (histocompatibility 2, class II antigen E beta): implicated via orthology, IEA based on HLA-DRB1 (Hsa)
- H2-Eb2 (histocompatibility 2, class II antigen E beta2): implicated via orthology, IEA based on HLA-DRB1 (Hsa)
- Icos (inducible T cell co-stimulator): implicated via orthology, IEA based on ICOS (Hsa)
- Ifng (interferon gamma): marker via orthology, IEA based on IFNG (Hsa)
- Il10 (interleukin 10): marker via orthology, IEA based on IL10 (Hsa)
- Il21 (interleukin 21): marker via orthology, IEA based on IL21 (Hsa)
- Il23r (interleukin 23 receptor): implicated via orthology, IEA based on IL23R (Hsa)
- Il6 (interleukin 6): implicated via orthology, IEA based on IL6 (Hsa)
- Pon1 (paraoxonase 1): marker via orthology, IEA based on PON1 (Hsa)
- Pon3 (paraoxonase 3): marker via orthology, IEA based on PON3 (Hsa)
